Organism: Macaca mulatta
Source: Gene Ontology annotations
Aspect: molecular function
Evidence codes: IEA electronic annotation

Genes annotated directly (1):
- SCN5A (sodium voltage-gated channel alpha subunit 5): enables, IEA

GO term: voltage-gated sodium channel activity involved in Purkinje myocyte action potential
Enables the transmembrane transfer of a sodium ion by a voltage-gated channel through the plasma membrane of a Purkinje myocyte contributing to the depolarization phase of an action potential. A voltage-gated channel is a channel whose open state is dependent on the voltage across the membrane in which it is embedded.
Identifier: GO:0086062
Parent terms: is a voltage-gated sodium channel activity involved in cardiac muscle cell action potential
